foster
Homo sapiens, Harmonizome dataset GeneRIF Biological Term Annotations

Set type: biological term
Association: gene-biological term associations from literature-supported statements describing functions of genes
Measurement: association by literature curation

Genes (21):
CEBPA, SLC6A19, TNFRSF12A, CASP3, JAK2, SP1, NF2, LOX, BTRC, PABPC1, AR, PECAM1, TNFSF12, HIF1A, TLR9, DNM2, NFKB1, CCND3, IL7, EIF4G1, KAT2B
